# mono-olein transacylation activity

Organism: Macaca mulatta
Source: Gene Ontology annotations
Aspect: molecular function
Evidence codes: IEA electronic annotation

Catalysis of the reaction: mono-olein + mono-olein = diolein + glycerol. Mono-olein, also known as mono-oleoylglycerol, is the monoglyceride formed from oleic acid, 9-octodecenoic acid; diolein is also known as dioleoylglycerol.

Genes annotated directly (3):
- PNPLA2 (patatin like phospholipase domain containing 2): enables, IEA
- PNPLA3 (patatin like phospholipase domain containing 3): enables, IEA
- PNPLA4 (patatin like phospholipase domain containing 4): enables, IEA

Identifier: GO:0051264
Synonyms: acyl-CoA-independent mono-olein transacylation; MOG transacylation; mono-oleoylglycerol O-acyltransferase activity; mono-oleoylglycerol transacylase activity; monoolein transacylation; monooleoylglycerol O-acyltransferase activity
Parent terms: is a acylglycerol O-acyltransferase activity
